Organism: Xenopus tropicalis
Source: Gene Ontology annotations
Aspect: biological process
Evidence codes: IBA biological aspect of ancestor

Genes annotated directly (1):
- slc1a4 (solute carrier family 1 (glutamate/neutral amino acid transporter), member 4): involved in, IBA

Further genes annotated to more specific terms (1):
slc38a2

GO term: L-serine transport
The directed movement of L-serine, the L-enantiomer of 2-amino-3-hydroxypropanoic acid, into, out of or within a cell, or between cells, by means of some agent such as a transporter or pore.
Identifier: GO:0015825
Parent terms: is a L-amino acid transport; is a serine transport
Child terms with annotated genes: L-serine import across plasma membrane (1)
